TSC22D4 (TSC22 domain family member 4)
Homo sapiens, TransmiR v3, ChIP-seq

Level 1: binding at a predicted promoter (9):
- hsa-mir-3648-1
- hsa-mir-10396b
- hsa-mir-6724-1
- hsa-mir-6724-2
- hsa-mir-10401
- hsa-mir-6724-4
- hsa-mir-6724-3
- hsa-mir-8089
- hsa-mir-12136
